# negative regulation of compound eye cone cell fate specification

Organism: Drosophila melanogaster
Source: Gene Ontology annotations
Aspect: biological process
Evidence codes: IMP mutant phenotype; TAS traceable author statement

Any process that restricts, stops or prevents a cell from specifying into a compound eye cone cell.

Genes annotated directly (3):
- chn (charlatan): involved in, IMP PMID:16763555
- S6kII (Ribosomal protein S6 kinase II): involved in, IMP PMID:16763554
- Su(H) (Suppressor of Hairless): involved in, TAS PMID:12419199

Identifier: GO:0042683
Parent terms: is a negative regulation of cell fate specification; is a regulation of compound eye cone cell fate specification
Regulates: negatively regulates compound eye cone cell fate specification
